Organism: Dictyostelium discoideum
Source: Gene Ontology annotations
Aspect: molecular function
Evidence codes: IEA electronic annotation

Genes annotated directly: enables, IEA (13):
DDB_G0270330, DDB_G0270366, DDB_G0277083, DDB_G0277097, DDB_G0279523, DDB_G0282121, DDB_G0283125, DDB_G0283729, DDB_G0289249, DDB_G0289731, DDB_G0293578, prtA, prtB

GO term: toxin activity
Interacting selectively with one or more biological molecules in another (target) organism, initiating pathogenesis (leading to an abnormal, generally detrimental state) in the target organism. The activity should refer to an evolved function of the active gene product, i.e. one that was selected for. Examples include the activity of botulinum toxin, and snake venom.
Identifier: GO:0090729
Synonyms: toxin receptor binding
Parent terms: is a molecular_function
